# 1,6-alpha-L-fucosidase activity

Organism: Dictyostelium discoideum
Source: Gene Ontology annotations
Aspect: molecular function
Evidence codes: IDA direct assay

Catalysis of the hydrolysis of (1->6) linkages between alpha-L-fucose and N-acetyl-D-glucosamine in glycopeptides such as immunoglobulin G glycopeptide and fucosyl-asialo-agalacto-fetuin.

Genes annotated directly (1):
- alfA (hypothetical protein): enables, IDA PMID:1310316

Identifier: GO:0033938
Parent terms: is a alpha-L-fucosidase activity
